# Scd3

Organism: Mus musculus
Source: miEAA, miRTarBase mature

microRNAs (14):
mmu-miR-1187, mmu-miR-3074-5p, mmu-miR-3102-5p, mmu-miR-3473c, mmu-miR-3473d, mmu-miR-466a-5p, mmu-miR-466d-5p, mmu-miR-466e-5p, mmu-miR-466i-5p, mmu-miR-466k, mmu-miR-466l-5p, mmu-miR-466p-5p, mmu-miR-674-5p, mmu-miR-691
